Organism: Homo sapiens
Source: ChEA3 tissue library, pancreas
Content: genes co-expressed with the factor in samples of this tissue

Co-expressed genes (300):
RP11-247I13.6, CLIP3, RP11-1113L8.6, POU6F2, PSMD8P1, RP11-640N20.5, TENM2, ZNF462, RP11-713H12.2, EP300, GATAD2B, ATXN7, LHFPL7, PCLO, CACNA1C, NLRP11, GPR75, CTD-2010I16.1, LRRTM2, AC006427.2, AAK1, RP11-648L3.1, MTATP6P11, RP11-814E24.3, GRIA3,
RP11-393I2.2, CYCSP22, RP11-289A15.1, OCLM, TENM1, CALM2P2, RP11-425D10.1, ABI2, SOX5, RP11-573M3.3, MBD5, HNRNPA1P14, MAPK6P3, EEF1B2P7, ST18, CTD-2339M3.1, AC069063.2, MTRNR2L5, DSCAM, NAV1, RP11-316K19.3, GS1-531I17.2, FAM167A, MASP2, HMGB3P7,
TAS2R63P, GNAI1, RP11-12A20.11, KLF7, RP11-529H22.1, PBOV1, RP4-730D4.1, ASH1L, KCNJ6, OMG, HYDIN2, HADHAP1, HELZ, REV3L, MTND4P14, GABRB2, HMGB3P32, DDX18P1, RP5-1173P7.1, NF1, USF3, RP11-712B9.6, MAMLD1, NPM1P30, KMT2C,
SNRPEP9, DAO, AMMECR1LP1, ARL2BPP5, RP11-759A9.2, RLIMP1, DDX3P1, CTD-2325K12.1, LINC00328-2P, NMNAT2, RP1-305G21.1, MTND1P11, SPRED3, SCN3B, RP11-677N16.1, RP11-1109M24.14, RPRD2, TPM3P1, RP11-325E14.5, MTND5P14, PIAS1, RP11-30B1.1, RP1-130L23.1, CTD-2560C21.1, RPL12P20,
PCDHGB3, PDK3, UHRF2P1, TRIM33, NPIPB6, RP11-301M17.2, RP11-317B17.4, DYNLT3P1, RP11-571F15.2, BTBD18, POGZ, CACNB2, SSX7, MTATP6P22, TNRC6B, HSPD1P11, BRD10, MTCO3P35, RALGAPA1P1, ANKRD17, NCOA6, MTRNR2L12, CNOT4, LYG2, AC007237.2,
MTCO1P11, RP11-313C15.2, RP11-384L8.2, RP11-70K10.2, NHLRC2, CEP126, KMT2A, KIAA1549L, RP11-927P21.12, RP11-382B18.5, RPS3P2, ZNF101P2, IKZF4, YLPM1, OSBPL6, SCAF4, MTND5P26, ERC1, PCM1, RPL7P39, CYP4F62P, ZNF571, CTD-2293H3.3, FKBP1AP2, SPEN,
PTH2R, MTRNR2L8, PRR14L, PRDM2, MTRNR2L10, RP11-568G11.4, BP-2171C21.2, MTCO3P28, SETD2, TANC2, AC002400.1, CEP68, ITPR1, RP13-461N9.2, SH3PXD2A, RP11-274B21.1, RP11-697H9.5, RAB36, RPL39P29, ZNF275, PRLR, TAS2R15P, MTND6P5, RPL23AP34, XRN1,
PHF21A, CYP2C8, STXBP1, MTCYBP32, FCF1P4, EBLN2, CACNA1D, HNRNPA1P42, FRMPD3, RP4-631H13.6, ANK2, RBBP6, TET2, MTND5P2, GPR135, MIA2, AC124914.3, PTP4A1P7, OR51F1, AC105052.1, RP11-312B8.2, MTRNR2L1, ATXN2, SPIN2A, VSNL1,
C3orf49, RP5-926E3.1, RP11-271K11.5, HIPK2, MTND2P2, HIVEP1, RGS7, RFKP1, BRD7P4, ELL2, OLA1P1, DNAJB7, MTRNR2L6, RP11-332O19.2, RP11-82O19.2, RP11-1023L17.1, AC090960.1, FTH1P14, A1CF, DMTF1, PCDHGA7, PDS5B, PDZD2, ZDHHC14, RP11-383J24.2,
RPL35AP23, MYO16, PPP4R4, OR52R1, HSPA8P19, NYAP2, HNRNPRP1, SLC10A5, PCDHGB1, SETD5, RP11-393I23.3, RPL36AP48, ODAD4, PGR, KANSL1, OR1F12P, SUPT20H, AIG1P1, KRTAP19-8, RP11-311B14.1, TAC4, RP11-986G18.3, LINC01347, RUNX1T1, RP3-521E19.3,
RP1-37M3.8, CNKSR3, SH3BP5, PRDX3P4, CRTC3, NUTM2HP, DDX18P5, RP11-1174L13.2, SLC24A1, VEZF1, SCRT2, AC016549.1, KCND3, LATS1, CPLANE1, TPMTP2, RNF150, RP11-362B23.1, MTRNR2L11, CREB3L2, RP11-414C16.1, KSR2, BACH2, NDUFB10P2, DIP2C-AS1,
OR51F2, RAB3B, DNAJC19P5, SUMO2P14, GAPDHP49, RP11-112L18.1, RICTOR, CACYBPP1, POU2F1, PCDHGB8P, SETBP1, OR1D2, RSL24D1P8, PABPC1P11, PAICSP1, RP11-359I18.1, MFSD1P1, IGFL3, RP3-453I5.2, RP11-392O18.2, OR7E7P, PBX3, RPS12P27, HNRNPA1P29, RAB7A

Transcription factor: GLI3 (GLI family zinc finger 3)
